# maturation of SSU-rRNA

Organism: Candida albicans SC5314
Source: Gene Ontology annotations
Aspect: biological process
Evidence codes: IBA biological aspect of ancestor; IEA electronic annotation

Any process involved in the maturation of a precursor Small SubUnit (SSU) ribosomal RNA (rRNA) molecule into a mature SSU-rRNA molecule.

Genes annotated directly (1):
- RPS28B (40S ribosomal protein eS28): acts upstream of or within, IEA | involved in, IBA

Genes annotated directly: involved in, IBA (14):
BUD22, CAALFM_C110950CA, CAALFM_C203000CA, CAALFM_C208840WA, CAALFM_C702930CA, CHR1, DIP2, DSE1, HBR3, LSM6, NOP14, RIO2, RPS19A, SNU13

Further genes annotated to more specific terms (32):
- CAALFM_CR03200CA (ribonuclease P/MRP protein subunit)
- SAS10 (rRNA-processing protein)
- ENP2 (ribosome biosynthesis protein)
- RPS16A (40S ribosomal protein uS9)
- CAALFM_C306370CA (uncharacterized protein)
- CAALFM_C405650WA (uncharacterized protein)
- RPS21B (40S ribosomal protein eS21)
- CAALFM_C110880WA (snoRNA-binding rRNA-processing protein)
- UTP13 (Utp13p)
- CAALFM_CR10470CA (rRNA-processing protein)
- CAALFM_C302840WA (RNA-binding protein)
- CAALFM_C114080WA (snoRNA-binding rRNA-processing protein)
- RRS1 (Rrs1p)
- PWP2 (snoRNA-binding rRNA-processing protein)
- TSR1 (Tsr1p)
- UTP5 (Utp5p)
- CAALFM_CR07030CA (rRNA-processing protein)
- RPS13 (40S ribosomal protein uS15)
- CAALFM_C109710CA (uncharacterized protein)
- RCL1 (rRNA-processing endoribonuclease)
- CAALFM_CR06840WA (rRNA-binding ribosome biosynthesis protein)
- UTP4 (Utp4p)
- TSR2 (Tsr2p)
- CAALFM_C200410CA (ATP-dependent RNA helicase)
- CAALFM_C502070CA (RNA-binding ATPase activator)
- CAALFM_CR04240CA (ribosome biosynthesis protein)
- BMS1 (GTPase)
- CAALFM_C302350WA (uncharacterized protein)
- RPP1 (RNA-binding RNA processing protein)
- SOF1 (rRNA-processing protein)
- CAALFM_C504910WA (uncharacterized protein)
- CAALFM_C104040CA (RNA-binding RNA processing protein)

Identifier: GO:0030490
Synonyms: SSU-rRNA maturation
Parent terms: is a rRNA processing; part of ribosomal small subunit biogenesis
Child terms with annotated genes: maturation of SSU-rRNA from tricistronic rRNA transcript (SSU-rRNA, 5.8S rRNA, LSU-rRNA) (31); rRNA acetylation involved in maturation of SSU-rRNA (1)
